# R7 cell development (GO:0045467)

Organism: Drosophila melanogaster
Source: FlyEnrichr library GO Biological Process GeneRIF
Set type: genes linked to the term through PubMed papers that mention both

Genes (16):
Actbeta, Debcl, dpn, dpp, gogo, Mcm10, Moe, N, Nf-YB, oc, spg, stan, Su(var)205, ttk, wgn, wnd
